Organism: Drosophila melanogaster
Source: FlyBase phenotype annotations (phenotypic class, or the anatomical structure affected)

Genes whose perturbation gives this phenotype (9):
- Sema2a (Semaphorin 2a): Sema2a<03021> PMID:17109838; Sema2a<ex59> PMID:17109838; Sema2a<03474> PMID:17109838
- put (punt): put<Δ61> (somatic clone) PMID:16437159; put<135> (somatic clone, heat sensitive) PMID:16437159
- N (Notch): N<55e11> (somatic clone) PMID:23471010
- ph-p (polyhomeotic proximal): ph-p<602> (somatic clone) PMID:16495309
- Med (Medea): Med<13> (somatic clone) PMID:16437159
- Smox (Smad on X): Smox<1> (somatic clone) PMID:16437159
- dsh (dishevelled): dsh<6> (adult stage) PMID:24303071
- babo (baboon): babo<9> (somatic clone) PMID:16437159
- kis (kismet): kis<LM27> (somatic clone, third instar larval stage) PMID:20716578; kis<LM27> (adult stage, somatic clone) PMID:20716578

Phenotype: lobula columnar neuron LC14
Lobula columnar neuron with its soma located dorsally in the cell body rind region between the optic lobe and the central brain (Hassan et al., 2000; Otsuna and Ito, 2006). It expresses the transcription factor ato (Hassan et al., 2000; Ozel et al., 2021). It projects from the ipsilateral lobula, along the great commissure and contacts the surface of the contralateral lobula, but does not penetrate into any of its layers (Otsuna and Ito, 2006). Ipsilaterally, all of these neurons form dense, dendrite-like branches that remain in the lobula, but different subtypes have axonal projections reaching only the contralateral lobula or extending to the medulla (Srahna et al., 2006; Langen et al., 2013; Wu et al., 2016). There are approximately 22-68 of these cells per hemisphere and the level of asymmetry between the populations of these neurons in each hemisphere can influence walking behavior (Linneweber et al., 2020).
Identifier: FBbt:00100486
Synonyms: adult DCN; adult dorsal cluster neuron; DC neuron; LC14; Lcn14
Parent terms: is a lobula columnar neuron; is a great commissural interneuron; is a secondary neuron
